# hsa-miR-4479

Organism: Homo sapiens
Source: Enrichr library TargetScan microRNA 2017
Set type: predicted targets of a microRNA
Resource: http://www.targetscan.org/

Genes (337):
JADE2, MARVELD1, DNAL1, SNORC, APOE, SLC32A1, NACC2, CELF5, CYB5R3, GIT2, MELTF, KCNQ4, CLEC4G, DNAJB2, DCAF5, CTNNBIP1, CALN1, SLC2A10, TOP6BL, MAGI2, ATP5F1D, PCDHGA12, PPP1R27, PSAP, PCDHGA10,
EXTL3, NRL, NRG2, CERK, ANKRD23, MLLT1, HELZ, OTX1, ZFTA, SLC12A5, HOXB13, SLC60A1, TOR1AIP1, MXD1, TAFA5, ZIC4, SLC11A1, STEAP2, PCDHGA4, BLK, TPGS1, GBGT1, PDAP1, FSCN2, SLC25A10,
UBE2QL1, OTP, CCM2, CLASP1, CEBPG, SPEG, FLT4, BEND4, DSCAML1, NXPH3, ARHGEF18, TP53INP2, SLC35E2B, CSNK1G2, AGAP3, DEGS2, TULP3, CALR, SEMA6C, MMEL1, PPP2R3B, LY9, EEF1A2, DAPK2, NKX2-5,
CIDEC, SLC22A3, LMTK2, MIB2, RPS19BP1, WASF2, CTC1, GAS6, LARP4B, BRD3, PCBP3, MIR1915HG, NEURL4, ASPNAT, C17orf107, VAV2, SCN1B, GPRIN1, ADI1, CELSR3, SLC22A20P, PLA2G2F, CLEC16A, MMP25, NPW,
REEP6, RPL28, BTBD9, CLYBL, FMNL1, BCL7B, MSI1, BIN1, RAX, CLSTN1, NOTCH1, COL5A1, PITX1, SNPH, PCDHGC3, FOXE1, AQP6, SPEF1, C11orf96, ATP2A3, PCGF3, BID, PCDHGA11, ZDHHC8, MCF2L2,
TRIM6, VGF, LOXL2, ANXA6, UQCC1, BGN, TBP, AGER, MSC, FGF18, MAPKBP1, SSTR1, COL12A1, NSD1, CNNM1, B4GALT5, SSTR5, ZC3HAV1, PCDHGA8, HCN2, SPOCK2, TCERG1L, RHOU, FXYD7, FAM181B,
VGLL4, PIP5KL1, ACVR1B, PDCD2, MUC5B, FRAT1, UBE2J2, PCDHGA7, WWC3, TOR4A, GIN1, PROSER2, CDK5R2, CCNP, CACNG7, IL32, TWIST2, HS6ST1, PCDHGB5, SLC25A35, PNPLA2, ARHGAP35, VSTM2L, MRPL10, EMX2,
LTBP4, GATA5, RCN3, PPP1R3D, PPP1R13B, CCDC106, POFUT2, TRAPPC2L, FUT4, CNNM2, XRCC6, CACNA1C, SPHK1, TANK, SDK1, IGF1R, IGDCC4, ZSCAN10, REXO1L1P, SCRT1, PCDHGA5, TENM1, NAA60, RNF166, PSMG4,
CCNQ, PEAK1, PCDHGB2, SH3PXD2A, H2BC21, HIP1R, TGFB1I1, CRKL, TREML2, FBXL19, H1-10, GPR132, ABCB8, SDF4, RTF1, WIPF3, PCDHGB1, ARFRP1, METRNL, PARD3, CLN8, CACNA1A, HOXB8, ZNF516, ST3GAL2,
TRAF3, PCDHGA9, PCDHGA6, MAEA, ONECUT2, SMU1, SOX12, THOC5, PLIN1, LHX1, TMEM151B, ZNF701, NEUROG3, TBL1X, TANC2, TAPBP, CREBBP, SOX11, PCDHGB3, AMH, FNBP1, SPON2, RAP2B, GLT1D1, EN1,
TMSB4XP8, PCDHGB6, SH3GL1, CBY3, SRGAP3, C10orf55, OLIG3, ASPHD2, KLC2, NAXD, RUNX1, TMSB4X, SHF, SH3PXD2B, EHBP1L1, FOXE3, NSMF, FAM53B, SLC39A3, CALHM3, PCDHGA1, EGR4, SHOX, OGFOD3, PCDHGB7,
LRRC24, GLTPD2, PCDHGB4, RNF40, CAMK2N2, N4BP1, HSPB6, TNKS, RASD1, PTGES2, ID4, DMPK, AMOTL1, RRP1, KDM6B, SLC25A45, SOBP, DAP, ZBTB12, HOXA3, OXER1, ELF4, NMNAT2, PICK1, C8orf82,
CKLF, MMP15, PCDHGA3, PRRT2, DLGAP4, CMYA5, PCDHGC4, TSPYL2, STK11, ATOH8, RAI1, COTL1, PCDHGC5, DRC4, CHERP, AKT1S1, STX16, PNMA8B, EMP3, SLC35E2A, EGR3, NFIX, AMZ1, GRIN2D, PRRC2B,
PCDHGA2, PRKX, GNG7, MBP, NKX2-3, KNDC1, KDM8, SEC14L1, ADCY9, NNAT, RHOB, MNX1
